Set: Submucous Cleft Palate
Species: Homo sapiens
Database: Harmonizome dataset DisGeNET Gene-Disease Associations
Link: https://www.disgenet.org/browser/0/1/0/C4551487
Set type: disease
Association: gene-disease associations curated from genetic association studies
Measurement: genetic association by data aggregation from genome-wide association and other genetic association studies

Genes (13):
- CALML3 (calmodulin like 3)
- COTL1 (coactosin like F-actin binding protein 1)
- CSRP3 (cysteine and glycine rich protein 3)
- GRHL3 (grainyhead like transcription factor 3)
- HYAL2 (hyaluronidase 2)
- IRF6 (interferon regulatory factor 6)
- KLK8 (kallikrein related peptidase 8)
- MED12 (mediator complex subunit 12)
- PUF60 (poly(U) binding splicing factor 60)
- SMCP (sperm mitochondria associated cysteine rich protein)
- TBX22 (T-box transcription factor 22)
- TGFB3 (transforming growth factor beta 3)
- UBB (ubiquitin B)
